Gene set: abnormal thymus epithelium morphology
Species: Mus musculus (genes given as human orthologs)
Database: Harmonizome dataset MPO Gene-Phenotype Associations
Description: any structural anomaly of the supporting framework of the thymus (Mammalian Phenotype Ontology, MP_0009544)
Link: http://www.informatics.jax.org/searches/Phat.cgi?id=MP:0009544
Set type: phenotype
Association: gene-phenotype associations from phenotyping studies of knockout mice
Measurement: association by various assays depending on phenotype

Genes (12):
- AIRE (autoimmune regulator)
- ETS1 (ETS proto-oncogene 1, transcription factor)
- FOXN1 (forkhead box N1)
- JAK3 (Janus kinase 3)
- LTA (lymphotoxin alpha)
- LTBR (lymphotoxin beta receptor)
- RAG1 (recombination activating 1)
- RAG2 (recombination activating 2)
- RASSF2 (Ras association domain family member 2)
- TBATA (thymus, brain and testes associated)
- TNFRSF11A (TNF receptor superfamily member 11a)
- TNFSF11 (TNF superfamily member 11)
